# Metoprolol Action Pathway

Organism: Homo sapiens
Source: PathWhiz, Enrichment Map gene sets

Genes (47):
- ABCC9 (ATP binding cassette subfamily C member 9)
- KCND3 (potassium voltage-gated channel subfamily D member 3)
- TPM1 (tropomyosin 1)
- KCNJ4 (potassium inwardly rectifying channel subfamily J member 4)
- PLN (phospholamban)
- CACNA1G (calcium voltage-gated channel subunit alpha1 G)
- FXYD2 (FXYD domain containing ion transport regulator 2)
- ATP1A2 (ATPase Na+/K+ transporting subunit alpha 2)
- ATP1A3 (ATPase Na+/K+ transporting subunit alpha 3)
- KCNQ1 (potassium voltage-gated channel subfamily Q member 1)
- KCNJ5 (potassium inwardly rectifying channel subfamily J member 5)
- ATP2A2 (ATPase sarcoplasmic/endoplasmic reticulum Ca2+ transporting 2)
- SNTB2 (syntrophin beta 2)
- SNTB1 (syntrophin beta 1)
- ATP1B4 (ATPase Na+/K+ transporting family member beta 4)
- KCNJ8 (potassium inwardly rectifying channel subfamily J member 8)
- ALG10B (ALG10 alpha-1,2-glucosyltransferase B)
- KCNJ11 (potassium inwardly rectifying channel subfamily J member 11)
- TPM2 (tropomyosin 2)
- KCNJ3 (potassium inwardly rectifying channel subfamily J member 3)
- ABCC8 (ATP binding cassette subfamily C member 8)
- CHRM2 (cholinergic receptor muscarinic 2)
- ATP1B1 (ATPase Na+/K+ transporting subunit beta 1)
- KCNIP2 (potassium voltage-gated channel interacting protein 2)
- KCNK1 (potassium two pore domain channel subfamily K member 1)
- ATP1B3 (ATPase Na+/K+ transporting subunit beta 3)
- CACNB1 (calcium voltage-gated channel auxiliary subunit beta 1)
- ATP1A4 (ATPase Na+/K+ transporting subunit alpha 4)
- KCNE2 (potassium voltage-gated channel subfamily E regulatory subunit 2)
- SCN5A (sodium voltage-gated channel alpha subunit 5)
- CACNA1C (calcium voltage-gated channel subunit alpha1 C)
- KCNE1 (potassium voltage-gated channel subfamily E regulatory subunit 1)
- ATP1A1 (ATPase Na+/K+ transporting subunit alpha 1)
- CACNA2D2 (calcium voltage-gated channel auxiliary subunit alpha2delta 2)
- SNTA1 (syntrophin alpha 1)
- CACNA1H (calcium voltage-gated channel subunit alpha1 H)
- RYR2 (ryanodine receptor 2)
- KCNH2 (potassium voltage-gated channel subfamily H member 2)
- HCN4 (hyperpolarization activated cyclic nucleotide gated potassium channel 4)
- KCNA5 (potassium voltage-gated channel subfamily A member 5)
- KCNJ2 (potassium inwardly rectifying channel subfamily J member 2)
- DLG1 (discs large MAGUK scaffold protein 1)
- PRKACA (protein kinase cAMP-activated catalytic subunit alpha)
- SLC8A1 (solute carrier family 8 member A1)
- ATP1B2 (ATPase Na+/K+ transporting subunit beta 2)
- PRKAR1A (protein kinase cAMP-dependent type I regulatory subunit alpha)
- ADRB1 (adrenoceptor beta 1)

Identifier: PW000370
